# transcription factor TFIIA complex

Organism: Gallus gallus
Source: Gene Ontology annotations
Aspect: cellular component
Evidence codes: IBA biological aspect of ancestor; IEA electronic annotation

A component of the transcription machinery of RNA Polymerase II. In humans, TFIIA is a heterotrimer composed of an alpha (P35), beta (P19) and gamma subunits (P12).

Genes annotated directly (1):
- GTF2A1L (general transcription factor IIA, 1-like): part of, IEA; IBA

Genes annotated directly: part of, IEA (4):
TBPL1, TBP, GTF2A1, GTF2A2

Identifier: GO:0005672
Parent terms: is a RNA polymerase II transcription regulator complex; part of RNA polymerase II, holoenzyme
